GO term: telomere maintenance
Species: Homo sapiens
Database: Gene Ontology annotations
Description: Any process that contributes to the maintenance of proper telomeric length and structure by affecting and monitoring the activity of telomeric proteins, the length of telomeric DNA and the replication and repair of the DNA. These processes includes those that shorten, lengthen, replicate and repair the telomeric DNA sequences.
Identifier: GO:0000723
Parent terms: is a DNA metabolic process; is a telomere organization
Child terms with annotated genes: telomere maintenance via recombination (14); telomere maintenance via telomere lengthening (31); telomere capping (15); telomeric loop formation (2); telomere maintenance via semi-conservative replication (8); telomere maintenance in response to DNA damage (15); telomeric loop disassembly (10); telomere maintenance via telomere trimming (11)
Aspect: biological process
Evidence codes: IBA biological aspect of ancestor; IC inferred by curator; IDA direct assay; IEA electronic annotation; IGI genetic interaction; IMP mutant phenotype; ISS sequence or structural similarity; NAS non-traceable author statement; TAS traceable author statement

Genes annotated directly (35):
- APEX1 (apurinic/apyrimidinic endodeoxyribonuclease 1): involved in, IDA PMID:24703901
- PARP1 (poly(ADP-ribose) polymerase 1): involved in, TAS PMID:25749521
- MUS81 (MUS81 structure-specific endonuclease subunit): involved in, IMP PMID:24813886
- FBXO4 (F-box protein 4): involved in, IMP PMID:16275645
- ZNF827 (zinc finger protein 827): involved in, IMP PMID:25150861
- XRCC5 (X-ray repair cross complementing 5): involved in, IEA; IBA
- RPA2 (replication protein A2): involved in, IMP PMID:17959650; NAS PMID:17959650; IC PMID:24747047
- NBN (nibrin): involved in, IMP PMID:11448772; IEA
- NHEJ1 (non-homologous end joining factor 1): involved in, IMP PMID:28369633
- XRCC6 (X-ray repair cross complementing 6): involved in, TAS PMID:15824061; TAS PMID:18710952; TAS PMID:24095731; IEA; 1 more
- CTC1 (CST telomere replication complex component 1): involved in, IMP PMID:19854131
- RTEL1 (regulator of telomere elongation helicase 1): involved in, IMP PMID:23453664; IEA; ISS
- EME2 (essential meiotic structure-specific endonuclease subunit 2): involved in, IMP PMID:24813886
- TERF1 (telomeric repeat binding factor 1): involved in, IMP PMID:24415760; IMP PMID:31595153; IEA
- ACD (ACD shelterin complex subunit and telomerase recruitment factor): acts upstream of or within, IDA PMID:15181449 | involved in, IEA
- ERCC4 (ERCC excision repair 4, endonuclease catalytic subunit): involved in, IMP PMID:14690602; IGI with TERF2 PMID:17055345
- DNA2 (DNA replication helicase/nuclease 2): involved in, IEA; ISS PMID:23604072
- ZNF365 (zinc finger protein 365): involved in, IMP PMID:23776040; IBA; IEA
- RAD51D (RAD51 paralog D): involved in, IMP PMID:15109494; IBA; IEA
- DSP (desmoplakin): involved in, IMP PMID:31595153
- RPA3 (replication protein A3): involved in, NAS PMID:17959650; TAS PMID:24747047
- TERF2IP (TERF2 interacting protein): involved in, IDA PMID:14565979; IEA
- WRN (WRN RecQ like helicase): involved in, IDA PMID:11735402; IMP PMID:18212065; TAS PMID:25801465; IBA; 1 more
- SP100 (SP100 nuclear body protein): involved in, IMP PMID:15767676
- DCLRE1B (DNA cross-link repair 1B): involved in, IMP PMID:20655466; IBA
- RIF1 (replication timing regulatory factor 1): involved in, ISS; IBA; IEA
- TERF2 (telomeric repeat binding factor 2): involved in, IMP PMID:20655466; IDA PMID:28216226; IEA
- PTGES3 (prostaglandin E synthase 3): involved in, TAS PMID:12135483
- PARP3 (poly(ADP-ribose) polymerase family member 3): acts upstream of or within, IMP PMID:21270334
- RAD50 (RAD50 double strand break repair protein): involved in, TAS PMID:10888888; IEA
- RPA1 (replication protein A1): involved in, IC PMID:16973897; IMP PMID:17959650; NAS PMID:17959650; IC PMID:24747047; 1 more
- TERT (telomerase reverse transcriptase): involved in, TAS PMID:12135483; IEA
- STN1 (STN1 subunit of CST complex): involved in, IMP PMID:19854130
- RECQL4 (RecQ like helicase 4): involved in, IMP PMID:22039056; IBA
- BLM (BLM RecQ like helicase): involved in, IDA PMID:11735402; IBA; IEA

Genes annotated directly: involved in, IBA (10):
- RAD52 (RAD52 DNA repair protein)
- HUS1B (HUS1 checkpoint clamp component B)
- MRE11 (MRE11 double strand break repair nuclease)
- DCLRE1C (DNA cross-link repair 1C)
- ATR (ATR checkpoint kinase)
- ATM (ATM serine/threonine kinase)
- PRKDC (protein kinase, DNA-activated, catalytic subunit)
- LRRC34 (leucine rich repeat containing 34)
- LTO1 (LTO1 maturation factor of ABCE1)
- HUS1 (HUS1 checkpoint clamp component)

Genes annotated directly: involved in, IEA (13):
ACTL6A, ACTR8, ERCC1, INO80, INO80C, INO80D, NFRKB, PIF1, POT1, RUVBL1, RUVBL2, TFPT, YY1

Shown not to apply (1):
- EME1 (essential meiotic structure-specific endonuclease 1): involved in, IMP PMID:24813886

Complexes and other annotated entities (2):
- Ku70:Ku80 complex: involved in, TAS PMID:24095731
- Replication protein A complex, RPA2 variant: involved in, NAS PMID:17959650

Further genes annotated to more specific terms (41):
- PINX1 (PIN2 (TERF1) interacting telomerase inhibitor 1)
- TEP1 (telomerase associated protein 1)
- FEN1 (flap structure-specific endonuclease 1)
- UPF1 (UPF1 RNA helicase and ATPase)
- HSP90AB1 (heat shock protein 90 alpha family class B member 1)
- DKC1 (dyskerin pseudouridine synthase 1)
- SMC6 (structural maintenance of chromosomes 6)
- XRCC1 (X-ray repair cross complementing 1)
- SMC5 (structural maintenance of chromosomes 5)
- SLX4 (SLX4 structure-specific endonuclease subunit)
- RAD51C (RAD51 paralog C)
- MAD2L2 (mitotic arrest deficient 2 like 2)
- SHLD1 (shieldin complex subunit 1)
- NHP2 (NHP2 ribonucleoprotein)
- HMBOX1 (homeobox containing 1)
- SLX1A (structure-specific endonuclease subunit SLX1A)
- SHLD2 (shieldin complex subunit 2)
- RAD51 (RAD51 recombinase)
- RFC1 (replication factor C subunit 1)
- Homo sapiens (human) Vertebrate telomerase RNA (ENSG00000277925.1)
- SMARCAL1 (SNF2 related chromatin remodeling annealing helicase 1)
- BRCA2 (BRCA2 DNA repair associated)
- TINF2 (TERF1 interacting nuclear factor 2)
- LIG1 (DNA ligase 1)
- ZBTB48 (zinc finger and BTB domain containing 48)
- HSP90AA1 (heat shock protein 90 alpha family class A member 1)
- PPP1CA (protein phosphatase 1 catalytic subunit alpha)
- NSMCE2 (NSE2 SUMO ligase component of SMC5/6 complex)
- WRAP53 (WD repeat containing antisense to TP53)
- HSP90AB3P (heat shock protein 90 alpha family class B member 3, pseudogene)
- SHLD3 (shieldin complex subunit 3)
- PCNA (proliferating cell nuclear antigen)
- GAR1 (GAR1 ribonucleoprotein)
- EXO1 (exonuclease 1)
- XRCC3 (X-ray repair cross complementing 3)
- NOP10 (NOP10 ribonucleoprotein)
- CNOT12 (CCR4-NOT transcription complex subunit 12)
- CDK2 (cyclin dependent kinase 2)
- TFIP11 (tuftelin interacting protein 11)
- ZSCAN4 (zinc finger and SCAN domain containing 4)
- TEN1 (TEN1 subunit of CST complex)
